# StemCell_Davicioni06_81genes

Organism: Homo sapiens
Source: GeneSigDB
Tissue: Stem Cell
Study organism: Human
Platform: affy_U133A
Source paper: PMID 16849537, Table11

Table 1. PAX-FKHR expression signature NOTE: Genes in bold were used to create the prognostic 33 probe set metagene ( Fig. 4). Gene expression up-regulated or down-regulated by ectopic PAX-FKHR expression. † References refer to articles that have characterized the gene as a wild-type PAX or PAX-FKHR target. ‡ In preparation.

Genes (79):
- ABAT (4-aminobutyrate aminotransferase)
- ACKR3 (atypical chemokine receptor 3)
- ADAM10 (ADAM metallopeptidase domain 10)
- ALK (ALK receptor tyrosine kinase)
- ANK2 (ankyrin 2)
- ARL4C (ARF like GTPase 4C)
- ASS1 (argininosuccinate synthase 1)
- ATP2A1 (ATPase sarcoplasmic/endoplasmic reticulum Ca2+ transporting 1)
- BMP5 (bone morphogenetic protein 5)
- CCL2 (C-C motif chemokine ligand 2)
- CD9 (CD9 molecule)
- COL18A1 (collagen type XVIII alpha 1 chain)
- COQ8A (coenzyme Q8A)
- DCX (doublecortin)
- DUSP4 (dual specificity phosphatase 4)
- FGFR4 (fibroblast growth factor receptor 4)
- FMR1 (fragile X messenger ribonucleoprotein 1)
- GADD45A (growth arrest and DNA damage inducible alpha)
- GAS2 (growth arrest specific 2)
- GPM6B (glycoprotein M6B)
- HDAC5 (histone deacetylase 5)
- IGFBP3 (insulin like growth factor binding protein 3)
- IL4R (interleukin 4 receptor)
- INPP1 (inositol polyphosphate-1-phosphatase)
- IRS2 (insulin receptor substrate 2)
- JAKMIP2 (janus kinase and microtubule interacting protein 2)
- KCNN3 (potassium calcium-activated channel subfamily N member 3)
- KCNS3 (potassium voltage-gated channel modifier subfamily S member 3)
- LSP1 (lymphocyte specific protein 1)
- MAP1LC3B (microtubule associated protein 1 light chain 3 beta)
- MARCHF3 (membrane associated ring-CH-type finger 3)
- MEG3 (maternally expressed 3)
- MET (MET proto-oncogene, receptor tyrosine kinase)
- MN1 (MN1 proto-oncogene, transcriptional regulator)
- MORC4 (MORC family CW-type zinc finger 4)
- MOXD1 (monooxygenase DBH like 1)
- MSTN (myostatin)
- MYCN (MYCN proto-oncogene, bHLH transcription factor)
- MYL11 (myosin light chain 11)
- MYO18A (myosin XVIIIA)
- MYOD1 (myogenic differentiation 1)
- NEBL (nebulette)
- NEFM (neurofilament medium chain)
- NELL1 (neural EGFL like 1)
- NMRK1 (nicotinamide riboside kinase 1)
- NRCAM (neuronal cell adhesion molecule)
- OLFML3 (olfactomedin like 3)
- PAX5 (paired box 5)
- PBK (PDZ binding kinase)
- PHLDA1 (pleckstrin homology like domain family A member 1)
- PKIA (cAMP-dependent protein kinase inhibitor alpha)
- PLK2 (polo like kinase 2)
- PON2 (paraoxonase 2)
- POU4F1 (POU class 4 homeobox 1)
- PPP1R14B (protein phosphatase 1 regulatory inhibitor subunit 14B)
- PRKAR2B (protein kinase cAMP-dependent type II regulatory subunit beta)
- PRKCA (protein kinase C alpha)
- RASL10A (RAS like family 10 member A)
- RGS2 (regulator of G protein signaling 2)
- SGK1 (serum/glucocorticoid regulated kinase 1)
- SKP2 (S-phase kinase associated protein 2)
- SPATS2L (spermatogenesis associated serine rich 2 like)
- SPRY4 (sprouty RTK signaling antagonist 4)
- SULF1 (sulfatase 1)
- TBC1D9 (TBC1 domain family member 9)
- TCF4 (transcription factor 4)
- TCF7L2 (transcription factor 7 like 2)
- TMEFF1 (transmembrane protein with EGF like and two follistatin like domains 1)
- TMEM47 (transmembrane protein 47)
- TMX4 (thioredoxin related transmembrane protein 4)
- TNFAIP3 (TNF alpha induced protein 3)
- TNNC2 (troponin C2, fast skeletal type)
- TNS3 (tensin 3)
- TRAM2 (translocation associated membrane protein 2)
- TRIB2 (tribbles pseudokinase 2)
- TRIL (TLR4 interactor with leucine rich repeats)
- VWA5A (von Willebrand factor A domain containing 5A)
- WSB2 (WD repeat and SOCS box containing 2)
- ZFP36L2 (ZFP36 like 2 zinc finger CCCH-type)
